Relations of Homo sapiens CCL23 in MSigDB transcription factor motif sets, through Pathway Commons

CCL23 has its expression controlled by ELF1; TBP.